Organism: Arabidopsis thaliana
Source: Gene Ontology annotations
Aspect: cellular component
Evidence codes: HDA high-throughput direct assay; IBA biological aspect of ancestor; IDA direct assay; IEA electronic annotation; IMP mutant phenotype; ISS sequence or structural similarity

Genes annotated directly (90):
- AGO4 (Argonaute family protein): located in, IDA PMID:19410546; IEA
- AHL1 (AT-hook motif nuclear-localized protein 1): located in, IDA PMID:15604740; IEA
- ALY4 (ALWAYS EARLY 4): located in, IDA PMID:15299117; IEA
- AMI1 (amidase 1): is active in, IBA | located in, IDA PMID:27135507; IEA
- ARP5 (actin-related protein 5): located in, IDA PMID:19679120; IEA
- AS2 (Lateral organ boundaries (LOB) domain family protein): located in, IDA PMID:18713400
- ASY1 (DNA-binding HORMA family protein): located in, IDA PMID:19825567
- AT1G01100 (60S acidic ribosomal protein family): colocalizes with, IDA PMID:30186745
- AT1G06960 (RNA-binding (RRM/RBD/RNP motifs) family protein): located in, ISS; IEA
- AT1G09470 (myosin heavy chain, cardiac protein): is active in, IBA | located in, IDA PMID:27630107; IEA
- AT1G22950 (2-oxoglutarate (2OG) and Fe(II)-dependent oxygenase superfamily protein): colocalizes with, IDA PMID:29915151 | located in, IEA
- AT1G28060 (Pre-mRNA-splicing factor 3): located in, IDA PMID:24068953; IEA
- AT1G31660 (bystin-like protein): located in, IDA PMID:23382868; IEA
- AT1G52380 (NUP50 (Nucleoporin 50 kDa) protein): located in, IDA PMID:37849222; IEA
- AT1G54440 (Polynucleotidyl transferase, ribonuclease H fold protein with HRDC domain-containing protein): located in, IDA PMID:18285452; IEA
- AT1G66260 (RNA-binding (RRM/RBD/RNP motifs) family protein): located in, IDA PMID:15299117; IEA
- AT1G75530 (Forkhead-associated (FHA) domain-containing protein): is active in, IDA PMID:40317227
- AT1G79150 (binding protein): located in, IDA; IDA PMID:30338215; IEA
- AT2G18220 (Noc2p family): is active in, IBA | located in, IDA; IDA PMID:30338215; IEA
- AT2G19730 (Ribosomal L28e protein family): located in, IDA PMID:18305007; IEA
- AT2G31580 (tRNAHis guanylyltransferase): located in, IDA PMID:20660484; IEA
- AT2G32320 (tRNAHis guanylyltransferase): located in, IDA PMID:20660484; IEA
- AT2G40430 (Nop53 protein): located in, IDA PMID:32913045; ISS; IEA
- AT2G40620 (Basic-leucine zipper (bZIP) transcription factor family protein): located in, IDA PMID:27630107; IDA PMID:27896439; IEA
- AT2G44770 (ELMO/CED-12 family protein): located in, IDA PMID:34591014
- AT3G05830 (spindle pole body component-like protein): is active in, IBA | located in, IDA PMID:27630107; IEA
- AT3G07930 (DNA glycosylase superfamily protein): located in, IDA PMID:35061303
- AT3G11100 (sequence-specific DNA binding transcription factor): located in, IDA; IDA PMID:30338215; IEA
- AT3G15970 (NUP50 (Nucleoporin 50 kDa) protein): located in, IDA PMID:37849222; IEA
- AT3G18210 (2-oxoglutarate (2OG) and Fe(II)-dependent oxygenase superfamily protein): colocalizes with, IDA PMID:29915151 | located in, IEA
- AT3G27100 (transcription/mRNA export factor): colocalizes with, IDA PMID:29588169 | located in, IEA | part of, IDA PMID:29588169
- AT3G60260 (ELMO/CED-12 family protein): located in, IDA PMID:34591014
- AT4G00810 (60S acidic ribosomal protein family): colocalizes with, IDA PMID:30186745
- AT4G15890 (binding protein): located in, IDA PMID:23929493; IDA PMID:27385818
- AT4G24970 (Histidine kinase-, DNA gyrase B-, and HSP90-like ATPase family protein): located in, IDA PMID:27171361
- AT5G02520 (dentin sialophosphoprotein-like protein): located in, IDA PMID:24014547; IEA
- AT5G02530 (RNA-binding (RRM/RBD/RNP motifs) family protein): located in, IDA PMID:15299117; IEA
- AT5G23680 (Sterile alpha motif (SAM) domain-containing protein): located in, IDA PMID:42203875
- AT5G26770 (myosin heavy chain, cardiac protein): is active in, IBA | located in, IDA PMID:27630107; IEA
- AT5G41190 (RNA-binding NOB1-like protein): located in, IDA PMID:23382868; IEA
- AT5G47700 (60S acidic ribosomal protein family): colocalizes with, IDA PMID:30186745
- AT5G50780 (Histidine kinase-, DNA gyrase B-, and HSP90-like ATPase family protein): located in, IDA PMID:27171361
- AT5G51300 (splicing factor-like protein): part of, IDA PMID:28432478
- AT5G59950 (RNA-binding (RRM/RBD/RNP motifs) family protein): located in, IDA PMID:15299117; IEA
- AT5G64730 (Transducin/WD40 repeat-like superfamily protein): located in, IDA PMID:35260568
- AT5G65530 (Protein kinase superfamily protein): located in, IDA PMID:25487440
- AtCDC48B (ATPase, AAA-type, CDC48 protein): located in, IDA PMID:23027663
- ATL5: located in, IDA PMID:18305007; IEA
- BZIP28 (Basic-leucine zipper (bZIP) transcription factor family protein): located in, IDA PMID:18849477
- DRM2 (domains rearranged methyltransferase 2): located in, IDA PMID:20410883; IEA
- EDA25 (CCAAT-binding factor): located in, IDA
- EIF4A-III (eukaryotic initiation factor 4A-III): located in, IDA PMID:19435936; IEA
- emb1967 (Forkhead-associated (FHA) domain-containing protein): is active in, IDA PMID:40317227
- EMB2016 (embryo defective 2016): located in, IDA PMID:28503769; IEA
- EMB2762 (CCAAT-binding factor): located in, IDA PMID:23382868
- GI (gigantea protein (GI)): located in, IDA PMID:10920210
- GIK (Putative AT-hook DNA-binding family protein): located in, IDA PMID:19956801; IEA
- HEN2 (RNA helicase, ATP-dependent, SK12/DOB1 protein): located in, IDA PMID:21682783; IEA
- KRP6 (KIP-related protein 6): located in, IDA PMID:23617622; IEA
- KTF1 (kow domain-containing transcription factor 1): located in, IDA PMID:19410546; IEA
- La1 (La protein 1): located in, IDA PMID:17459889; IEA
- La2 (RNA recognition motif (RRM)-containing protein): located in, ISS; IEA
- LINC1 (little nuclei1): located in, IDA PMID:17873096; IDA PMID:24667841; IEA
- LINC2 (nuclear matrix constituent protein-like protein): located in, IDA PMID:17873096; IDA PMID:23396599; IEA
- LINC3 (little nuclei3): located in, IDA PMID:23396599; IEA
- MAGO (mago nashi family protein): located in, HDA PMID:15496452
- MTR4 (RNA helicase, ATP-dependent, SK12/DOB1 protein): located in, IDA PMID:25144737; IEA
- NIK1 (NSP-interacting kinase 1): located in, IDA PMID:19112492
- NRPD1A (nuclear RNA polymerase D1A): located in, IDA PMID:22302148
- OBE1 (potyvirus VPg interacting protein (DUF1423)): located in, IDA; IDA PMID:30338215; IEA
- PPa1 (pyrophosphorylase 1): located in, IDA PMID:29691313; IEA
- PPa2 (pyrophosphorylase 2): located in, IDA PMID:29691313; IEA
- PPa3 (pyrophosphorylase 3): located in, IDA PMID:29691313; IEA
- PPa4 (pyrophosphorylase 4): located in, IDA PMID:29691313; IEA
- PPa5 (pyrophosphorylase 5): located in, IDA PMID:29691313; IEA
- PTAC6 (plastid transcriptionally active 6): located in, IDA PMID:35328480; IEA
- PYM (partner of Y14-MAGO): located in, IDA PMID:16953428; IEA
- RBL: is active in, IBA | located in, IDA; IDA PMID:30338215; IEA
- ROS3 (RNA-binding (RRM/RBD/RNP motifs) family protein): located in, IDA PMID:18815596; IEA
- RPS10B (RNA binding Plectin/S10 domain-containing protein): colocalizes with, IDA PMID:30186745
- RRP4 (ribosomal RNA processing 4): located in, IDA PMID:26828932
- smB (small nuclear ribonucleoprotein associated protein B): located in, IDA PMID:15133128
- SR45 (arginine/serine-rich 45): is active in, IBA | located in, IDA PMID:14675452; IEA
- TPX2: located in, IMP PMID:18941054; IEA
- U2A' (U2 small nuclear ribonucleoprotein A): located in, IDA PMID:15133128
- U2B'' (U2 small nuclear ribonucleoprotein B): located in, IDA PMID:15133128; IDA PMID:16624863; IEA
- VRN1 (AP2/B3-like transcriptional factor family protein): located in, IDA PMID:16549797
- Y14 (RNA-binding (RRM/RBD/RNP motifs) family protein): located in, HDA PMID:15496452
- YUC4 (Flavin-binding monooxygenase family protein): located in, IDA PMID:22233288
- ZEU1 (P-loop containing nucleoside triphosphate hydrolases superfamily protein): located in, IDA PMID:18036198; IEA

Genes annotated directly: located in, IEA (65):
- AER (alkenal reductase)
- ARP6 (actin-related protein 6)
- AT1G06720 (P-loop containing nucleoside triphosphate hydrolases superfamily protein)
- AT1G07470 (Transcription factor IIA, alpha/beta subunit)
- AT1G07480 (Transcription factor IIA, alpha/beta subunit)
- AT1G13370 (Histone superfamily protein)
- AT1G47370 (Toll-Interleukin-Resistance (TIR) domain family protein)
- AT1G54840 (HSP20-like chaperones superfamily protein)
- AT1G67120 (midasin-like protein)
- AT1G67210 (Proline-rich spliceosome-associated (PSP) family protein / zinc knuckle (CCHC-type) family protein)
- AT1G71080 (RNA polymerase II transcription elongation factor)
- AT2G32710 (Cyclin-dependent kinase inhibitor family protein)
- AT2G40360 (Transducin/WD40 repeat-like superfamily protein)
- AT3G14890 (phosphoesterase)
- AT3G47120 (RNA recognition motif (RRM)-containing protein)
- AT3G63400 (Cyclophilin-like peptidyl-prolyl cis-trans isomerase family protein)
- AT4G10110 (RNA-binding (RRM/RBD/RNP motifs) family protein)
- AT5G01160 (RING/U-box superfamily protein)
- AT5G05550 (sequence-specific DNA binding transcription factor)
- AT5G14520 (pescadillo-like protein)
- AT5G15550 (Transducin/WD40 repeat-like superfamily protein)
- AT5G26680 (5'-3' exonuclease family protein)
- AT5G38050 (RNA polymerase II transcription elongation factor)
- AT5G38600 (Proline-rich spliceosome-associated (PSP) family protein / zinc knuckle (CCHC-type) family protein)
- AT5G41560 (DET1 complexing ubiquitin ligase)
- AT5G58575 (SAGA-associated factor-like protein)
- AT5G59230 (transcription factor-like protein)
- CHR38 (chromatin remodeling 38)
- DET1 (light-mediated development protein 1 / deetiolated1 (DET1))
- EMB1691 (Methyltransferase MT-A70 family protein)
- FIP37 (FKBP12 interacting protein 37)
- ICK1 (Cyclin-dependent kinase inhibitor family protein)
- ICK3 (Cyclin-dependent kinase inhibitor family protein)
- ICK5 (Cyclin-dependent kinase inhibitor family protein)
- ICK6 (inhibitor/interactor with cyclin-dependent kinase)
- IMP4 (Ribosomal RNA processing Brix domain protein)
- JMJ14 (JUMONJI 14)
- KRP2 (KIP-related protein 2)
- LINC4 (branched-chain amino acid aminotransferase 5 / branched-chain amino acid transaminase 5 (BCAT5);little nuclei4)
- MOS11 (Protein MODIFIER OF SNC1 11)
- OTS2 (Cysteine proteinases superfamily protein)
- PHYA (phytochrome A)
- PHYB (phytochrome B)
- PP5.2 (protein phosphatase 5.2)
- PP7 (serine/threonine phosphatase 7)
- RDM1 (RNA-DIRECTED DNA METHYLATION 1)
- RDR2 (RNA-dependent RNA polymerase 2)
- RID2 (S-adenosyl-L-methionine-dependent methyltransferases superfamily protein)
- RPL5B (ribosomal protein L5 B)
- RS31 (RNA-binding (RRM/RBD/RNP motifs) family protein)
- RS31a (RNA-binding (RRM/RBD/RNP motifs) family protein)
- RSZ22 (serine/arginine-rich 22)
- SCL33 (SC35-like splicing factor 33)
- SEU (SEUSS transcriptional co-regulator)
- SR30 (SERINE-ARGININE PROTEIN 30)
- SR34 (RNA-binding (RRM/RBD/RNP motifs) family protein)
- SR34a (SER/ARG-rich protein 34A)
- SR34b (RNA-binding (RRM/RBD/RNP motifs) family protein)
- STV1 (Ribosomal protein L24e family protein)
- TGH (SWAP (Suppressor-of-White-APricot)/surp domain-containing protein)
- TLP3 (tubby like protein 3)
- TRN1
- TSK (tetratricopeptide repeat (TPR)-containing protein)
- U1-70K (U1 small nuclear ribonucleoprotein-70K)
- UBP22 (ubiquitin-specific protease 22)

Genes annotated directly: is active in, IBA (43):
ALY1, AT1G48700, AT4G03370, AT3G06670, CPSF30, AT5G49390, AT4G20325, AT5G27300, AT2G32350, AT7SL-1, AT3G57910, AT4G05240, ALY3, AT3G13224, AT1G08910, RAD23A, ALY2, RAD23C, LFR, AT4G05260, AT3G52120, AT5G13340, AT4G05310, AT5G41580, EVE1,
AT1G10890, RAD23B, BUB3.2, AT4G03360, SIZ1, AT4G05230, BUB3.1, AT4G11970, EMB1789, AT4G22960, AT5G08695, AT4G05250, RAD23D, AT2G27790, AT1G69400, AT1G47940, AT5G43660, AT1G17640

Further genes annotated to more specific terms (292):
ABAP1 ABS2 APC10 ARP4 AT1G02330 AT1G03910 AT1G05410 AT1G09040 AT1G09050 AT1G09060 AT1G11950 AT1G12400 AT1G13030 AT1G13880 AT1G13940 AT1G18340 AT1G19330 AT1G20910 AT1G21320 AT1G21580 AT1G24200 AT1G24220 AT1G26580 AT1G26620 AT1G27240
AT1G30545 AT1G30550 AT1G31240 AT1G49590 AT1G53690 AT1G55050 AT1G55460 AT1G55750 AT1G60700 AT1G60900 AT1G61620 AT1G61700 AT1G62886 AT1G63210 AT1G66510 AT1G67170 AT1G69360 AT1G70030 AT1G72390 AT1G75510 AT1G76510 AT1G76940 AT2G02570 AT2G03470 AT2G17930
AT2G29210 AT2G33435 AT2G34210 AT2G42780 AT2G43370 AT2G46040 AT2G47210 AT2G47330 AT2G47820 AT3G02160 AT3G05430 AT3G07590 AT3G09160 AT3G09670 AT3G14750 AT3G16680 AT3G24093 AT3G24260 AT3G27860 AT3G28870 AT3G49830 AT3G52270 AT3G55350 AT3G61420 AT3G63270
AT4G02840 AT4G11400 AT4G17020 AT4G20330 AT4G20340 AT4G20810 AT4G21010 AT4G21660 AT4G24440 AT4G26120 AT4G30825 AT4G31200 AT4G36080 AT5G02950 AT5G03480 AT5G05430 AT5G05720 AT5G08450 AT5G08565 AT5G10350 AT5G14530 AT5G15570 AT5G25230 AT5G27650 AT5G40340
AT5G45190 AT5G46030 AT5G47790 AT5G59140 AT5G63370 AT5G63440 AT5G65260 AT5G67630 AtRZ-1b ATU2AF35A ATU2AF65A ATX1 ATX2 B160 CAK4 CDC45 CDKC2 CDKD1;1 CDKD1;3 CHR11 COL4 COP1 CPL1 CPR5 CRY1
CRY2 CYCH;1 CYCT1;1 CYCT1;2 CYCT1;3 CYCT1;4 DCL1 DRT111 EER4 ELF7 ELF8 emb1220 EMB2770 EMB2813 ERF4 FCA FHL FHY1 FIP1[V] FVE GAS41 GTA2 GTB1 GTC2 GTF2H2
HAF01 HAF2 HD1 HDA05 HDA14 HDA15 HDA18 HDA2 HDA6 HDA7 HDA9 HEN4 HIP1 HMG HOS15 HUA1 HYL1 ICU2 IQD18 IQD24 IQD6 iqd9 LAF1 LIS LKP2
LZF1 MBD02 MBD1 MBD12 MBD3 MBD4 MBD5 MBD6 MBD7 MBD9 MEE5 MTA MYB109 MYB25 NERD NFC5 NLA NOP10 NPR1 NRPB1 NRPB10 NRPB11 NRPB12 NRPB2 NRPB3
NRPB4 NRPB5 NRPB6A NRPB6B NRPB7 NRPB8A NRPB8B NRPB9A NRPB9B NRPD1B NRPD2A NRPD2B NRPE3B ORC3 OXS3 PABN1 PHP PIE1 PIF7 POLA2 POLA3 PRL1 PSF1 PSF2 RAP74
RCF3 RID3 RIN1 RMI1 RPB5C RRC1 RS2Z32 RS2Z33 RS40 RS41 RSZ21 RSZ22a SC35 SCL28 SCL30 SCL30A SDG14 SDG16 SDG25 SDG29 SE SEF SIC SKIP SLD5
SmD3 SMU1 SMU2 SNL1 SNL2 SNL3 SNL4 SNL5 SNL6 SPA1 SPL7 SPT16 SPT42 SR45a SWC2 TAF11 TAF11b TAF12 TAF2 TAF4 TAF4B TAF5 TAF6B TAF7 TAF8
TAFII15 TAFII21 TAFII59 TDX THO2 TRO U2AF35B ULP1D VIN3 VIP3 VIP4 VIP5 VRN5 WDR5a WDR5b XPB1 XPB2

GO term: nucleoplasm
That part of the nuclear content other than the chromosomes or the nucleolus.
Identifier: GO:0005654
Parent terms: is a cellular anatomical structure; part of nuclear lumen
Child terms with annotated genes: histone deacetylase complex (66); nuclear pre-replicative complex (2); transcription elongation factor complex (27); nuclear body (145); DNA replication preinitiation complex (6); histone methyltransferase complex (26); nuclear DNA-directed RNA polymerase complex (77)
